adult fruitless aSP-a (female) neuron
Drosophila melanogaster, FlyBase phenotype annotations (phenotypic class, or the anatomical structure affected)

Adult female fruitless-expressing neuron that develops from the SMPad1 neuroblast (Ito et al., 2013; Yu et al., 2013). It has its soma in the pars intercerebralis and projects laterally, arborizing in the lateral protocerebral complex (Yu et al., 2010). There are approximately 23 of these cells per hemisphere (Cachero et al., 2010).

Identifier: FBbt:00110449
Synonyms: female aSP-a neuron; female aSP2 neuron; female fru-aSP2 neuron
Parent terms: is a adult SMPad1 (female) lineage neuron; is a adult fruitless aSP-a neuron

Genes whose perturbation gives this phenotype (1):
- fru (fruitless): fru<M> PMID:24440391
